# cellular response to hepatocyte growth factor stimulus

Organism: Canis lupus familiaris
Source: Gene Ontology annotations
Aspect: biological process
Evidence codes: IEA electronic annotation

Any process that results in a change in state or activity of a cell (in terms of movement, secretion, enzyme production, gene expression, etc.) as a result of a hepatocyte growth factor stimulus.

Genes annotated directly: involved in, IEA (5):
- VIL1 (villin 1)
- HGF (hepatocyte growth factor)
- LGMN (legumain)
- APPL2 (adaptor protein, phosphotyrosine interacting with PH domain and leucine zipper 2)
- APPL1 (adaptor protein, phosphotyrosine interacting with PH domain and leucine zipper 1)

Identifier: GO:0035729
Synonyms: cellular response to HGF stimulus
Parent terms: is a response to hepatocyte growth factor; is a cellular response to growth factor stimulus
